Organism: Homo sapiens
Source: Enrichr library Rummagene transcription factors
Set type: gene sets mined from supplementary tables of open-access papers
Resource: https://rummagene.com/

Genes (199):
ABI3, ACADS, ACO1, ACR, ACTB, AGPAT2, ALG5, AMBP, ANGPT2, APCS, APOC3, APOH, ARHGAP26, ARR3, ARRB2, ATF4, ATP5F1B, ATP5MC2, ATP6V1E1, ATXN2, AVPR2, B2M, BCAP31, BCKDHA, BCL2L1,
BCL2L11, BDKRB2, BSG, C8G, CCDC22, CCNC, CCR1, CD209, CD9, CEBPA, CGRRF1, CIDEB, CLCN2, CLEC10A, CLNS1A, COL10A1, COLGALT2, COPS3, CPOX, CPSF6, CRYBB3, CRYL1, CSDE1, CTSB, CYLD,
CYP27A1, DAD1, DBH, DBI, DIO3, DMRT2, DNAJA4, DNAJC6, DOK5, DPH1, DYNLT3, ECM2, EEF1A2, EEF2, EFNA3, FADS3, FAM50B, FCGR3A, FCGR3B, FDX1, FMO5, FZD4, G0S2, GABARAPL2, GDPD3,
GIPC1, GPR37, GPRIN2, GPX1, HBZ, HECA, HIGD1A, HINFP, HIVEP3, HPN, HSD11B1, IFT122, IL13RA2, INSL3, ITPR3, KAT2A, KCMF1, KDELR1, KDELR2, LBP, LGALS4, LGMN, LMBR1L, LRRC14, LY86,
MAF, MAOA, MDFI, MID2, MOS, MRPL39, MTERF4, MTM1, MTMR14, MXD1, MYO16, MYOD1, NCAPH2, NDRG1, NDUFAF1, NFRKB, NOL4, NR1H2, NRDC, NUDT5, ORC1, ORMDL3, PC, PCDHB7, PDGFRL,
PDIA4, PDIA6, PEX16, PFKFB1, PGAM1, PGAM4, PLA2G6, PLAAT3, POLG2, PPFIBP2, PPP3R1, PRM1, PTBP1, RAB3D, RAD9A, RALGPS2, RAMP3, RASD1, RASL10A, RDH8, REXO2, RGCC, RGS6, RIN1, RNF25,
RPS18, SDHC, SELENOW, SERPINA10, SERPINA5, SIGLEC14, SIGLEC5, SIRT5, SLC22A7, SLC27A2, SLC29A1, SLC38A3, SMARCD3, SMOX, SND1, SNRPE, SORD, SOX13, SPHK2, SQSTM1, SRP54, SYNGR4, TBX21, TFR2, THBS4,
TIMP1, TINAG, TMEM126B, TMEM144, TMEM33, TRIM25, TSPAN15, TUBA1B, UBE2L6, UBE2V2, UFC1, UQCRFS1, UQCRFS1P1, USP19, UTP11, VSIG4, WARS1, WASHC2A, WASHC2C, XPO1, ZBTB3, ZNF189, ZNF207, ZNF426

Gene set: PMC5577301-in-17-237-s001.xls-AR Downregulated DEGs-Liver GSE13440 GENE AR
Study: PMC5577301, GSE13440
